Organism: Saccharomyces cerevisiae S288C
Source: Saccharomyces Genome Database phenotype annotations

Genes whose perturbation gives this phenotype (96):
- CRT10 (Crt10p): null, systematic mutation set PMID:22511765
- PIB2 (Pib2p): null, systematic mutation set PMID:22511765
- VMA2 (H(+)-transporting V1 sector ATPase subunit B): null, systematic mutation set PMID:22511765
- MUB1 (MYND-type zinc finger protein MUB1): null, systematic mutation set PMID:22511765
- ZRT3 (Zn(2+) transporter ZRT3): null, systematic mutation set PMID:22511765
- DBR1 (RNA lariat debranching enzyme): null, systematic mutation set PMID:22511765
- MSH1 (mismatch repair ATPase MSH1): null, systematic mutation set PMID:22511765
- URE2 (glutathione peroxidase): null, systematic mutation set PMID:22511765
- MET18 (Met18p): null, systematic mutation set PMID:22511765
- VPS41 (Vps41p): null, systematic mutation set PMID:22511765
- MRS1 (Mrs1p): null, systematic mutation set PMID:22511765
- VHS3 (phosphopantothenoylcysteine decarboxylase complex subunit VHS3): null, systematic mutation set PMID:22511765
- YOR200W: null, systematic mutation set PMID:22511765
- VMA1 (H(+)-transporting V1 sector ATPase subunit A): null, systematic mutation set PMID:22511765
- VMA21 (Vma21p): null, systematic mutation set PMID:22511765
- SNF4 (AMP-activated serine/threonine-protein kinase regulatory subunit SNF4): null, systematic mutation set PMID:22511765
- GPD1 (glycerol-3-phosphate dehydrogenase (NAD(+)) GPD1): null, systematic mutation set PMID:22511765
- RPL19B (60S ribosomal protein eL19 RPL19B): null, systematic mutation set PMID:22511765
- PSP1 (Psp1p): null, systematic mutation set PMID:22511765
- YKL118W: null, systematic mutation set PMID:22511765
- RPB4 (DNA-directed RNA polymerase II subunit RPB4): null, systematic mutation set PMID:22511765
- APM3 (Apm3p): null, systematic mutation set PMID:22511765
- AVT5 (amino acid transporter): null, systematic mutation set PMID:22511765
- PHA2 (prephenate dehydratase PHA2): null, systematic mutation set PMID:22511765
- LEO1 (Paf1-complex subunit LEO1): null, systematic mutation set PMID:22511765
- SNF6 (Snf6p): null, systematic mutation set PMID:22511765
- PFK1 (6-phosphofructokinase subunit alpha): null, systematic mutation set PMID:22511765
- SIF2 (Sif2p): null, systematic mutation set PMID:22511765
- YJL175W: null, systematic mutation set PMID:22511765
- ARC1 (Arc1p): null, systematic mutation set PMID:22511765
- PKH1 (serine/threonine protein kinase PKH1): null, systematic mutation set PMID:22511765
- YDL172C: null, systematic mutation set PMID:22511765
- YPT7 (Rab family GTPase YPT7): null, systematic mutation set PMID:22511765
- SIR3 (chromatin-silencing protein SIR3): null, systematic mutation set PMID:22511765
- YML012C-A: null, systematic mutation set PMID:22511765
- YOR331C: null, systematic mutation set PMID:22511765
- BFR1 (Bfr1p): null, systematic mutation set PMID:22511765
- EOS1 (Eos1p): null, systematic mutation set PMID:22511765
- SER2 (phosphoserine phosphatase): null, systematic mutation set PMID:22511765
- HIS7 (imidazoleglycerol-phosphate synthase): null, systematic mutation set PMID:22511765
- SER1 (O-phospho-L-serine:2-oxoglutarate transaminase): null, systematic mutation set PMID:22511765
- CGI121 (Cgi121p): null, systematic mutation set PMID:22511765
- UBR2 (putative ubiquitin-protein ligase UBR2): null, systematic mutation set PMID:22511765
- CDC73 (Cdc73p): null, systematic mutation set PMID:22511765
- ECM30 (Ecm30p): null, systematic mutation set PMID:22511765
- CYS3 (cystathionine gamma-lyase CYS3): null, systematic mutation set PMID:22511765
- MDS3 (Mds3p): null, systematic mutation set PMID:22511765
- HOM3 (aspartate kinase): null, systematic mutation set PMID:22511765
- PKR1 (Pkr1p): null, systematic mutation set PMID:22511765
- BER1 (Ber1p): null, systematic mutation set PMID:22511765
- THR4 (threonine synthase THR4): null, systematic mutation set PMID:22511765
- CCZ1 (Ccz1p): null, systematic mutation set PMID:22511765
- UME6 (DNA-binding transcriptional regulator UME6): null, systematic mutation set PMID:22511765
- HOS4 (Hos4p): null, systematic mutation set PMID:22511765
- ATG14 (Atg14p): null, systematic mutation set PMID:22511765
- YML094C-A: null, systematic mutation set PMID:22511765
- PAR32 (Par32p): null, systematic mutation set PMID:22511765
- ILV1 (threonine ammonia-lyase ILV1): null, systematic mutation set PMID:22511765
- KAP122 (Kap122p): null, systematic mutation set PMID:22511765
- GDS1 (Gds1p): null, systematic mutation set PMID:22511765
- RTT103 (Rtt103p): null, systematic mutation set PMID:22511765
- HOM2 (aspartate-semialdehyde dehydrogenase): null, systematic mutation set PMID:22511765
- SWC3 (Swc3p): null, systematic mutation set PMID:22511765
- VPS71 (Vps71p): null, systematic mutation set PMID:22511765
- LDB19 (Ldb19p): null, systematic mutation set PMID:22511765
- HSV2 (phosphatidylinositol-3,5-bisphosphate binding protein HSV2): null, systematic mutation set PMID:22511765
- GTR1 (Rag GTPase GTR1): null, systematic mutation set PMID:22511765
- ADA2 (chromatin-binding transcription regulator ADA2): null, systematic mutation set PMID:22511765
- YKE2 (tubulin-binding prefolding complex subunit YKE2): null, systematic mutation set PMID:22511765
- OPI1 (transcriptional regulator OPI1): null, systematic mutation set PMID:22511765
- UFD2 (ubiquitin-ubiquitin ligase UFD2): null, systematic mutation set PMID:22511765
- ATG8 (ubiquitin-like protein ATG8): null, systematic mutation set PMID:22511765
- SWC5 (Swc5p): null, systematic mutation set PMID:22511765
- YDR290W: null, systematic mutation set PMID:22511765
- TEF4 (translation elongation factor EF1B gamma): null, systematic mutation set PMID:22511765
- ATP11 (Atp11p): null, systematic mutation set PMID:22511765
- YMR031W-A: null, systematic mutation set PMID:22511765
- MON1 (guanine nucleotide exchange factor MON1): null, systematic mutation set PMID:22511765
- DAL81 (Dal81p): null, systematic mutation set PMID:22511765
- SNF5 (Snf5p): null, systematic mutation set PMID:22511765
- FPK1 (serine/threonine protein kinase FPK1): null, systematic mutation set PMID:22511765
- YAF9 (YEATS domain-containing protein YAF9): null, systematic mutation set PMID:22511765
- CKB2 (casein kinase 2 regulatory subunit CKB2): null, systematic mutation set PMID:22511765
- HAP2 (transcription activator HAP2): null, systematic mutation set PMID:22511765
- VPS72 (Vps72p): null, systematic mutation set PMID:22511765
- LST4 (Lst4p): null, systematic mutation set PMID:22511765
- TCO89 (Tco89p): null, systematic mutation set PMID:22511765
- MRPL6 (mitochondrial 54S ribosomal protein uL6m MRPL6): null, systematic mutation set PMID:22511765
- DEF1 (DNA damage-responsive RNA polymerase-degradation factor DEF1): null, systematic mutation set PMID:22511765
- YDL057W (uncharacterized protein): null, systematic mutation set PMID:22511765
- BRP1 (Brp1p): null, systematic mutation set PMID:22511765
- UBP15 (ubiquitin-specific protease UBP15): null, systematic mutation set PMID:22511765
- YPR050C: null, systematic mutation set PMID:22511765
- ELF1 (Elf1p): null, systematic mutation set PMID:22511765
- MRPL36 (mitochondrial 54S ribosomal protein bL31m MRPL36): null, systematic mutation set PMID:22511765
- FCY2 (purine-cytosine permease): null, systematic mutation set PMID:22511765

Phenotype: resistance to chemicals: increased (tacrolimus | tunicamycin)
Parent terms: is a resistance to chemicals: increased
